Organism: Mus musculus
Source: Alliance of Genome Resources disease annotations
Evidence codes: IEA electronic annotation

Associated genes (9):
- Akirin1 (akirin 1): implicated via orthology, IEA based on akirin (Dme)
- Smarcc1 (SWI/SNF related BAF chromatin remodeling complex subunit C1): implicated via orthology, IEA based on mor (Dme)
- Nfkb2 (nuclear factor of kappa light polypeptide gene enhancer in B cells 2, p49/p100): implicated via orthology, IEA based on Rel (Dme)
- Prkn (parkin RBR E3 ubiquitin protein ligase): implicated via orthology, IEA based on park (Dme)
- Smarca2 (SWI/SNF related BAF chromatin remodeling complex subunit ATPase 2): implicated via orthology, IEA based on brm (Dme)
- Nfkb1 (nuclear factor of kappa light polypeptide gene enhancer in B cells 1, p105): implicated via orthology, IEA based on Rel (Dme)
- Smarcc2 (SWI/SNF related BAF chromatin remodeling complex subunit C2): implicated via orthology, IEA based on mor (Dme)
- Smarca4 (SWI/SNF related, matrix associated, actin dependent regulator of chromatin, subfamily a, member 4): implicated via orthology, IEA based on brm (Dme)
- Akirin2 (akirin 2): implicated via orthology, IEA based on akirin (Dme)

Further genes annotated to more specific terms (1):
Comt

Disease: opportunistic bacterial infectious disease
A bacterial infectious disease that results in infection by bacteria in individuals whose host defense mechanisms have been compromised.
Identifier: DOID:0050340
Parent terms: is a bacterial infectious disease
Child terms with annotated genes: nocardiosis (1)
